Disease: urethral obstruction
Species: Homo sapiens
Database: Alliance of Genome Resources disease annotations
Description: Partial or complete blockage in any part of the URETHRA that can lead to difficulty or inability to empty the URINARY BLADDER. It is characterized by an enlarged, often damaged, bladder with frequent urges to void.
Identifier: DOID:12577
Synonyms: obstruction of urethra; urethral obstructions
Parent terms: is a urinary tract obstruction; is a urethral disease
Child terms with annotated genes: bladder neck obstruction (12)
Evidence codes: IAGP association of genotype and phenotype; IEA electronic annotation; IMP mutant phenotype

Associated genes (8):
- BNC2 (basonuclin zinc finger protein 2): implicated, IAGP
- CYP19A1 (cytochrome P450 family 19 subfamily A member 1): implicated, IMP PMID:12050560
- GJA1 (gap junction protein alpha 1): marker via orthology, IEA based on Gja1 (Rno)
- GJB2 (gap junction protein beta 2): marker via orthology, IEA based on Gjb2 (Rno)
- MAPK1 (mitogen-activated protein kinase 1): marker via orthology, IEA based on Mapk1 (Rno)
- NOS1 (nitric oxide synthase 1): marker via orthology, IEA based on Nos1 (Rno)
- PTGER2 (prostaglandin E receptor 2): implicated via orthology, IEA based on Ptger2 (Rno)
- TGFB1 (transforming growth factor beta 1): marker via orthology, IEA based on Tgfb1 (Rno)

Further genes annotated to more specific terms (11):
ADRA1A, COL1A1, COL3A1, ELN, HIF1A, HTR2A, MMP7, NGF, NOS3, OPTN, SOD2
